ONECUT2 (one cut homeobox 2)
Homo sapiens, ChEA3 tissue library, upper GI

Content: genes co-expressed with the factor in samples of this tissue

Co-expressed genes (300):
CLDN2, GJB1, OTC, MYO1A, MOGAT2, NKX6-3, CLCA1, C11orf86, HABP2, SI, DMBT1, NOVA2, OLFM4, MUC3A, CDH17, IGLV8-61, MEP1A, CDHR5, HLA-DRB5, ISX, DEFA6, IGKV1D-13, IGHM, IGLV2-14, IGHV3-53,
DEFA5, IGLV2-23, IGLV2-5, MUC13, IGHV3-49, IGHV4-61, IGLV1-40, REG3A, IGLV4-69, IGLV1-41, IGHV6-1, IGLV1-36, IGHV3-19, IGHA1, C6orf58, IGHV1-24, IGKV6-21, IGHV3-30, IGHV3-11, HNF4A, IGLV4-60, IGHV3-21, IGLC2, IGLV1-44, IGHV3-20,
IGLV3-21, IGHV1-46, PDX1, IGHV3-33, IGHV4-34, IGHJ3P, CPS1, IGKV3-20, MUC5AC, IGLV10-54, IGLV1-47, IGHV3-72, IGLL5, AC136616.2, IGLV2-11, IGKV3D-20, IGLC1, IGHA2, GOLM1, RP11-294C11.2, IGKV1D-39, APOC3, ATP2A3, IGHV4-4, IGLV7-46,
IGHV4-59, CH17-60O17.5, IGHV5-51, IGLV6-57, IGHV4-39, IGHV3-43, IGHV3-7, IGLV5-45, IGLV3-1, IGKV2-28, ENPP7, IGHV1-69-2, IGKV1-33, IGLV3-10, IGKV4-1, IGHV1-18, IGKV1-8, IGKV3-7, IGKV1-5, IGKV3-11, IGHV2-5, IGLV3-19, IGLV2-18, JCHAIN, LTF,
IGHV3-47, CH17-224D4.1, IGHV1-58, IGHV3-63, IGKV2-30, CH17-212P11.4, IGLC3, IGHV4-31, IGHV2-26, AC233755.2, IGKV1-16, IGLV1-51, ABCG8, IGKV2-29, APOA4, PGC, MTTP, IGKV6D-41, IGKV3-15, IGKV1D-42, IGLV1-50, IGHV1OR15-4, RP11-361C13.1, IGHV3-15, BTNL3,
IGKV3D-11, IGLJ3, KCNK16, GPA33, GKN2, IGLJ1, ACE2, MUC6, IGHV3OR16-12, IGLV3-25, IGLV5-48, KIF12, CFTR, IGKV1-6, IGKV1OR2-108, AC009286.1, IGLV2-8, BPIFB1, CH17-224D4.2, IGLV5-37, FAM30C, IGHV3-48, IGHV3-62, EPS8L3, FCAMR,
PIGR, SLC2A2, CHGA, ANPEP, TFF1, PLA2G12B, SOAT2, AOC1, APOA1, IGHV3-71, IGHG3, IGHV2-70, RBP2, IGHV3OR16-8, IGHV3-42, GIP, NR1H4, FZD5, NHERF4, IGHV3OR16-9, VIL1, IGHV3-38, NR1I2, AC141272.1, LRRC15,
FER1L6, DDC, AMPD1, IGKV1-39, SLC6A19, IGKV2-24, RP11-48O20.5, FABP1, LGALS4, TSPAN8, RP11-407N17.3, ACTG2, NPY4R, PABPC1P7, DNAJC19P1, RP11-820I16.2, AC073069.2, IGHG2, UNC5CL, ST8SIA3, CHORDC2P, IGHV1-69, ALDOB, TMEM82, RP11-1281K21.1,
PAPOLB, RP11-241F15.7, IGLV3-9, PABPC1P8, IGKV2-38, IGHV7-56, KNOP1P4, IGHV2OR16-5, IGKV1D-35, BRPF3, ZPR1P1, SKOR2, MYH14, IGKV1-12, SEL1L3, CLIC5, IGLV2-28, IGKV2D-29, TNFRSF14, IGKV1-37, SMYD1, ADH1C, COL11A2, IGLV3-16, IGHV1OR15-9,
MYO7B, FMO6P, IGHG1, LYZ, IGHV3OR15-7, ZFHX3, IGLV3-27, REG1A, SLC15A1, MISP, TXNDC5, CTSE, ACER2, MARK2P4, ADRA2A, SNRPEP10, TSPAN7, INPP5J, HMGB1P21, IGHV3-6, ERICH4, PAFAH1B1, RPS6KA1, ALPI, APOBEC1,
PSD, RP11-295P22.2, CD79A, SRRM2, SLC44A4, CMTM2, IGHV1-3, ZNF511-PRAP1, IGHV3-66, ARHGEF7, PTMAP1, RPL21P132, PHGR1, SLC5A9, PIK3C2B, KCNH2, SLC39A12, ITGB7, IGHV1-2, AQP10, VILL, ZNF274, MICAL3, RP11-98J23.1, ADGRG7,
IGHV4-55, PLXNB3, MYO15B, MGAM2, TBX21, CLRN3, HKDC1, RP11-75L1.2, TXLNGY, SP8, PPIP5K1, DDAH1, CDX2, SLC39A5, IGLV7-43, ST6GAL1, TEP1, DOCK10, TM6SF2, MAMDC4, ACE, SEC14L1P1, RPS4XP8, PGA3, PBLD
